# ceramide biosynthetic process (GO:0046513)

Organism: Caenorhabditis elegans
Source: WormEnrichr library GO Biological Process 2018
Set type: genes annotated to a Gene Ontology biological process

Genes (13):
sms-5 hyl-2 lagr-1 ttm-5 sms-1 hyl-1 asm-2 sms-2 F33D4.4 asm-3 asm-1 F53B1.2 sms-3
